CD8+ T cell, Bronchoalveolar system
Homo sapiens, CellMarker 2.0

Cell Ontology: CL:0000625
Papers: Re-analysis of Single Cell Transcriptome Reveals That the NR3C1-CXCL8-Neutrophil Axis Determines the Severity of COVID-19. Frontiers in immunology 2020 (PMID 32983174) | Hallmarks of immune response in COVID-19: Exploring dysregulation and exhaustion. Seminars in immunology 2021 (PMID 34728121)
Tissue: Bronchoalveolar system
Condition: normal

Marker genes (4):
- B3GAT1 (beta-1,3-glucuronyltransferase 1): reported as CD57; review (PMID 34728121)
- CD3E (CD3 epsilon subunit of T-cell receptor complex): experiment (PMID 32983174)
- CD8A (CD8 subunit alpha): experiment (PMID 32983174)
- TRAC (T cell receptor alpha constant): experiment (PMID 32983174)
